# ingenol mebutate

Organism: Homo sapiens
Source: DrugCentral

Targets (6):
- PRKCA (protein kinase C alpha): pEC50 6.197; kinase
- PRKCB (protein kinase C beta): pEC50 6.836; kinase
- PRKCD (protein kinase C delta): activator; mechanism of action; pEC50 8.328; kinase
- PRKCE (protein kinase C epsilon): pEC50 8.959; kinase
- PRKCG (protein kinase C gamma): activator; pKi 9.79; kinase
- PRKD1 (protein kinase D1): pEC50 7.523; kinase
